Transcription factor: GATA6 (GATA binding protein 6)
Species: Homo sapiens
Database: ChEA3 tissue library, muscle
Content: genes co-expressed with the factor in samples of this tissue

Co-expressed genes (299):
GATA4, CDH2, SMAD6, EPOR, AKIRIN1, KIF26B, DLG3, TBX20, HAND2, EFNB3, FZD8, EZR, DNAJC6, MGAT3, ADGRL1, SOX12, PACS1, ADGRB2, HCN4, MCC, RP11-415I12.2, KCTD15, DCAF7, FBH1, PRKCZ,
TRIM24, TMEM200C, SMAD7, GJA3, FAM171A1, MACROH2A2, AL034550.1, PFKP, ERBB2, ZFPM1, KNDC1, ATP1A1, SIAH2, UNC5B, BMP7, RASSF7, WLS, SACK1H, SREBF2, CGNL1, MTCH1, LRRC41, SIX5, GATA5, PKP2,
ZMYM3, SLC30A3, SMO, KCNH2, CCNJL, SALL2, ZC4H2, GCK, CDK14, DACT1, MIR1915HG, OGDHL, ISYNA1, BRSK1, SEPTIN5, ERF, CELSR1, MTUS2, DIPK1B, LRFN1, NOL4L, XXYLT1, NINL, SAMTOR, CACNB2,
AGRN, GAL3ST3, FGD1, KDM5B, CYFIP2, ENTPD4, SH3BP4, VGLL4, FBN2, CMTM4, SPPL3, CBX4, JPH3, B3GALNT1, CRIP2, GLI2, FNDC10, ZNF48, STRN4, SHB, TANC1, PTH1R, NRSN2, ADNP2, LRATD2,
PPP1R13B, UNC119, VANGL2, ZNF467, CIMAP3, NAP1L3, LRRC4B, NLGN3, TMEM127, DSP, NISCH, PCDHA3, BMP2, ZMIZ1, FRMD5, BAMBI, SGPL1, COL18A1, ADCY6, PCDHA8, IGSF3, TLE6, RBPMS2, PAK4, MPP2,
FBLIM1, EFNA4, NRTN, B3GALT6, RASL11B, MACROH2A1, NIPSNAP1, EMILIN2, SIPA1L2, FBXL7, LAPTM4B, BMP5, CBARP, PYGB, TGIF2, CXADR, ISOC1, ROR1, ELFN1, MEX3A, MLLT1, FAM131C, SAMD10, SMIM1, PCDHAC2,
ARHGAP1, LGR4, RBPMS, LRRC73, CABIN1, PCDH7, KCNMB4, TSPYL4, MYBPC3, NPTN, LMO4, EEIG1, PGAP6, ARHGAP42, TRIM27, IRF2BPL, TLNRD1, FANCF, CERS4, RIMS3, LAMA5, MAGED1, TMEFF1, DHRS13, NAA40,
SLC22A17, PAQR6, SCARF2, WEE1, BIK, PHC1, TDRP, TSPYL3, NT5DC2, PDE6B, ZNF697, MMP15, NKX2-5, NEBL, WDR6, PTPRD, KCNJ5, LEPROTL1, FERMT1, TUSC3, ID4, PGAM1, INTS6L, DDR1, CASKIN1,
MARCHF11, RTL6, PIGQ, TMEM185A, TTYH3, IRX4, SINHCAF, RPP25, SRC, PRXL2B, SLC25A6, CCDC183, NKX2-6, PLD3, NECTIN2, SYN1, FBXL19, RAI1, RYR2, RBM15B, ACVR1B, NSUN7, NID2, MYOCD, EPHB3,
NME4, CHPF, CYTH2, PPP1R26, HACL2, NUDT4, CACFD1, ZSCAN1, SYNGAP1, SLC31A1, LDHB, SLC19A1, MATCAP1, ZSWIM4, SHROOM2, PLEKHA7, CHKA, ETV1, SMIM10L2B, NAV1, MAP9, LAMB2, MAGEF1, ARID1A, CXXC4,
PLEKHG4B, TFG, CLGN, LPAR2, ATP11A, JADE3, RHOT2, STARD4, MAGED2, DPYSL3, TBX5, NAT14, HYAL2, HEPH, PHF13, PLPPR3, ZMAT4, CENPVL1, RP11-141O19.1, HIC2, IGF2BP1, DENND5A, GABBR1, TMEM163, LLGL1,
ST6GAL1, TRIM28, EHD4, EHD3, SYNDIG1, SLC26A11, ZNF702P, ARMCX6, PIGO, PCDH20, MYL9, EXOC6B, GRIP1, MYCN, PCNX3, MFHAS1, SEMA5A, ASPG, ARF3, XPR1, GLP1R, DPYSL4, KCTD17, CERK
